lung adenoma
Homo sapiens, Harmonizome dataset DISEASES Text-mining Gene-Disease Association Evidence Scores

Set type: disease
Association: gene-disease associations from automated text-mining of biomedical literature
Measurement: association by text-mining

Genes (73):
DNAI7, IRAG2, LMNTD1, C18orf54, SAMD14, POLM, TSC22D1, ZMYND10, FAT4, HOXB9, POLI, ALDH1A1, CYP2A6, INF2, CYP2A13, PROS2P, SAT1, TOB1, MCF2, PCNA, RHAG, KRAS, PRIMA1, ALOX5, PDYN,
DCC, RARA, PROX1, AKR1C3, BAG1, H2AC20, CA3, H2AC19, H2AC18, ETV4, LIG4, NMU, MYCL, PPARD, TFF3, CCNE1, HAND1, TBP, SFTPC, EPHX1, ATP2C1, OGG1, ZHX2, GPANK1, NR1I2,
PTHLH, HSPA8, TP53, SCGB1A1, XPA, AKT1, BDNF, HRAS, STK11, CYP1A2, CDC42, NT5E, FASN, NGFR, POMC, NKX2-1, CD34, FLT1, KRT7, SST, HBA1, F8, HBA2
